Disease: nonphotosensitive trichothiodystrophy 6
Species: Danio rerio
Database: Alliance of Genome Resources disease annotations
Description: A nonphotosensitive trichothiodystrophy that has material basis in homozygous or compound heterozygous mutation in the GTF2E2 gene on chromosome 8p12.
Identifier: DOID:0111872
Synonyms: trichothiodystrophy-6; TTD6
Parent terms: is a autosomal recessive disease; is a nonphotosensitive trichothiodystrophy
Evidence codes: IEA electronic annotation

Associated genes (1):
- gtf2e2 (general transcription factor IIE subunit 2): implicated via orthology, IEA based on GTF2E2 (Hsa)
